Organism: Mus musculus
Source: Enrichr library Allen Brain Atlas
Set type: genes expressed above or below the brain average in a brain structure
Resource: http://www.brain-map.org/

Up-regulated or higher (301):
Fam170a, Ikzf2, Gpr22, Lhx1, Gab1, Ankrd61, Uck1, Sync, Gnai3, Pus7, Chchd4, Glt1d1, CXORF21, Bbx, Evx1, Ccl17, Ift74, Myot, Rhbdf1, Mpp1, Pde3b, Tgif2lx1, Slc26a7, Tbx10, Senp7,
Chrna3, Krt35, Celsr1, A4galt, Lrriq4, Mafg, Ccl11, Txnrd3, Samhd1, Slc12a7, Cyb5r1, Vrtn, Tshb, Hoxb5, Ryr3, Znrd2, Tmc4, Hoxa2, Ankrd6, Olig3, G6pc3, Kcna5, Adam7, Drc10, Lax1,
Armcx5, Ctdp1, Fut4, Pfn1, Slc5a7, Phex, Tk2, Ido1, Hif1a, C5ar1, Usp54, Plcb2, Atp1b4, Vsx2, Cd80, Zfp750, Hk2, Atg16l2, Tmem114, ADSS, Psen1, Ccdc82, Ndrg2, Plin2, Fam174a,
Pik3ap1, Kat5, Il21, Nus1, Fn1, Wif1, Rasgrp3, Parn, Hmgb4, Fan1, Znrf4, Ddx20, Spaca7, Mafk, Patl2, Wt1, C11ORF53, Zfp503, Zfp513, Rab7b, Slc27a2, Ift46, Npffr2, Or10c1, Mvd,
Pcsk4, Stx2, Ubfd1, Ghr, Aicda, Lrrc15, Gemin5, Zfx, Asb2, Ptov1, C1ORF86, Lrrc8e, Abcc8, Mecp2, C1ORF52, Tmem43, Ebf2, Cenpp, Rdh10, Spo11, Atp9b, Klhl14, Rem1, Cep170, Bmp2,
C16ORF58, Mov10l1, Pgd, Ubxn7, TAZ, Hcrtr2, Aif1, Dytn, Nsdhl, Slc7a1, Lrrc34, Gcc1, Bcan, Alx1, Slc39a9, Nek11, C20ORF194, Cbfb, Ahctf1, Zfp516, Ints11, Pkd1l1, Xkr5, Cst5, Phgdh,
Tyr, Derl3, Scgn, Pkd1l2, Gpx5, Gpsm3, Trpv1, Atp2c2, Adgrf1, C1galt1c1, Ttc34, Mad1l1, Nfatc2ip, Helt, Xpnpep2, Adra2b, Trim26, Slc7a11, Spen, Hoxc6, Clu, Itga10, Slc6a16, Ift54, Prph2,
Fech, Leprot, UTP14C, Hoxb4, P2ry14, Dsc2, Vat1, Mgam, Cep68, ZNF773, Abcc9, Adgrg4, Klhl25, C16ORF92, Vsig10l, Lypd4, Nudt18, Apcs, Chat, Etv3, Zfp786, Clec1a, Ebf1, Tulp3, Slc18a3,
Cngb3, Sanbr, Hsd17b11, Cimap1a, Hdhd3, Pwwp3a, Mapk3, Stk17b, Dut, Pask, Prpf3, Fgf20, Txn1, Phf2, Kirrel2, Tmem192, Ywhaz, Iho1, Catsper1, Tm2d1, Mgat4a, Mier3, Elf4, Spcs2, Nipal4,
Cd3e, Slc39a11, Msh6, Tbx6, C12ORF29, Klhl34, Rgn, Cdh15, Col27a1, F11r, Zfp846, Haus1, Vegfb, Tie1, Il12rb1, Slco2a1, Nudt11, Chrnb1, C1ORF174, Bpifa3, Zfhx4, Hoxc4, Or10j5, Tmc7, St8sia4,
Iqch, Tcfl5, Aanat, Lrrc19, Dmac2l, Txnl4b, Agr2, Mip, Lrrc8a, Btg4, A2m, Hmx3, Emd, Pex11b, Caprin2, Eif4ebp3, Lmx1a, Taar9, Lman1l, Izumo1r, Tsc1, Sncaip, Snx32, Rhcg, Klkb1,
Bhmt2, Fads3, Acp1, Bivm, Mr1, Pax4, Grem2, Krt17, Abca9, Crls1, Tafa4, Higd1b, Tbx21, Commd8, Saxo1, Cdc5l, Wfikkn1, Fastkd2, Igfbp3, ZNF251, Abhd8, Dbh, Tyw3, Il15ra, Lig1,
Ccdc15

Down-regulated or lower (300):
Ldhc, Aup1, Cplx4, Clrn1, Plcl2, Fam110a, Zswim1, Brox, C12ORF71, Sgce, Txnl4a, Rfwd3, Dennd1c, Etv2, Nsun4, C14ORF39, Chmp7, Rnase13, Srpk3, Anxa13, Rpe, Cd5, Tent5d, Sdhc, Ssr3,
Ube2h, Pum1, Ipo11, Bcl2l13, Chac2, Fanci, Cog2, Nek2, Dtx2, ZNF408, Ltv1, Fkbp1a, Gnl3, Zfp473, Ambn, Dhx30, Deaf1, Prpf19, Rabepk, Reep3, Aplf, Fam20b, Slc3a1, Hgfac, Gast,
Hsd17b4, C12ORF10, Rnase12, Commd3, Comt, Tubg2, Med22, Akap14, Bbs4, Cd86, SERPINB4, Dars2, Fbxo30, Aldh3a2, Gramd1a, Vti1b, Kcnk16, Rfesd, Acp2, Cr2, Pole3, Stambp, Mmadhc, Rrp7a, B3gnt3,
Dnajb11, Rnf180, Lsm5, Pdzd4, Or5a1, Mkrn1, Fbxl20, Mrps16, C1ORF177, Ndufaf4, Tmem200a, Sds, Nop16, Olah, Nudc, Map3k15, Sytl4, Fabp3, Nab1, Lmbr1, Gin1, Ccdc7a, C16ORF91, Cnot6l, Cwc15,
Med13l, Dhx8, Necap2, Pde6b, Kti12, Srrt, C7ORF62, Mis12, Fbxo45, Mprip, Mrpl16, Tlcd4, Tbc1d13, ZNF644, Med27, Mtx1, SERPINA1, Pou1f1, Rrs1, Nrap, C11ORF24, Gata5, Tmem168, Kcnu1, Cog8,
Poglut2, Cmklr2, Spred1, Sirpb1a, Zcchc9, Ccnl2, Ercc3, Scly, Zfyve28, Upb1, Nexn, Atp6v0d1, Cxcl17, Ltb4r1, Il4, Gal3st1, C17ORF85, Dhrs11, Fblim1, Sertad1, Nono, Tgm4, Zfp90, Copb1, Mlycd,
Pdc, C17ORF58, Kbtbd4, Rilpl2, Xrcc2, Dnai7, Gamt, Riok2, Ccdc110, Yipf5, Cox7a1, Tex13a, FAHD2B, Icam4, Cxxc1, CYP3A5, CST9L, Coq10b, Rnasek, Alkbh7, Fam167b, Bhlha15, Pdcd5, Airim, Apip,
Blk, Fancb, Isca1, Zfand6, Aamp, Paqr3, Dpagt1, Sectm1b, Adamts3, Elp2, Mccc2, Trim40, Dclre1b, Ocstamp, Atad1, Tdrd3, C10ORF32, Glb1l2, Hbs1l, Nup88, Jrk, Polr1g, Nxt1, Areg, Ssx2ip,
Lmbrd1, Pkm, Xpo1, Nck2, Rab17, Prr12, Cort, Dmrt1, Hyal1, Ip6k3, Edn2, Isl2, Mdfi, Pla2g1b, Rbm8a, Tmprss11e, Clic3, Orc5, Kmt5c, Bnip2, ZNF169, Zscan20, Pcdhb3, Sqor, Cdc42ep2,
Spp2, Tecpr1, Wdr55, Ctsf, Edaradd, Cars1, Pudp, Rpa3, Prokr1, Tert, Eaf2, Galt, Ugt2a2, Ubl7, Stim1, Acoxl, Slc25a41, Sav1, Taf6l, Mpg, Ca4, Agxt, Zfp410, Trappc9, Ido2,
Upp2, Cep57l1, ZNF14, Lrrc23, Appbp2, C16ORF70, C19ORF70, Eps8l2, Mcoln2, Alas1, Coro1a, Mpl, Cpa1, Epx, Miox, Tmprss11d, Mmp12, Flcn, Haus7, Ifit1bl2, Luc7l, Ap4e1, Ahsa1, Hook2, Exosc7,
Cbx2, Sh3yl1, Rbm11, C14ORF105, Slc15a2, Dnaaf4, Bspry, Acss1, Epha5, Emcn, Cwf19l1, Rab24, Cenpm, Edf1, Snrnp70, C2ORF72, Tm9sf1, Wdr62, Fcna, Rexo2, Fbxo43, Pafah1b2, Fgb, Bloc1s3, Sys1

Set: r10 part of external cuneate nucleus
